Compound: PD232052
Species: Homo sapiens
Database: Probes & Drugs

Targets (9):
- CASP3 (caspase 3): biochemical pActivity 4.64
- MAPT (microtubule associated protein tau): biochemical pActivity 4.85
- NPC1 (NPC intracellular cholesterol transporter 1): biochemical pActivity 5.4
- RAB9A (RAB9A, member RAS oncogene family): biochemical pActivity 5.25
- RORC (RAR related orphan receptor C): biochemical pActivity 5.22
- SENP6 (SUMO specific peptidase 6): biochemical pActivity 4.48
- SENP7 (SUMO specific peptidase 7): biochemical pActivity 5.13
- SENP8 (SUMO peptidase family member, NEDD8 specific): biochemical pActivity 4.79
- SMN1 (survival of motor neuron 1, telomeric): biochemical pActivity 5.25
